Gene list: RAD51D
Species: Homo sapiens
Database: Harmonizome dataset Pathway Commons Protein-Protein Interactions
Description: RAD51 paralog D. The protein encoded by this gene is a member of the RAD51 protein family. RAD51 family members are highly similar to bacterial RecA and Saccharomyces cerevisiae Rad51, which are known to be involved in the homologous recombination and repair of DNA. This protein forms a complex with several other members of the RAD51 family, including RAD51L1, RAD51L2, and XRCC2. The protein complex formed with this protein has been shown to catalyze homologous pairing between single- and double-stranded DNA, and is thought to play a role in the early stage of recombinational repair of DNA. Alternative splicing results in multiple transcript variants. Read-through transcription also exists between this gene and the downstream ring finger and FYVE-like domain containing 1 (RFFL) gene. [provided by RefSeq, Jan 2011] (NCBI Entrez Gene Database, 5892)
Link: http://www.ncbi.nlm.nih.gov/gene/5892
Set type: interacting protein
Association: protein-protein associations from low-throughput or high-throughput protein-protein interaction data
Measurement: association by data aggregation

Genes (20):
XRCC3, BLM, ZSWIM7, HELQ, RAD51B, XRCC2, AMOTL2, ATR, BRCA2, PALB2, RAD51C, IKZF1, RADIL, FANCD2, RPA1, FANCI, EFHD2, RAD51, DCD, SWSAP1
